Curated Gene Ontology annotations of one organism
Evidence codes: IPI physical interaction

protein binding (molecular function, GO:0005515)
- nef (Protein Nef): enables, IPI with UniProtKB:P50570 PMID:17412836

Organism: HIV-1 M:B_Lai
